periventricular stratum of SeStr
Mus musculus (genes given as human orthologs), Harmonizome dataset Allen Brain Atlas Adult Mouse Brain Tissue Gene Expression Profiles

Set type: tissue
Association: gene-tissue associations by differential expression of gene across tissues
Measurement: gene expression by in situ hybridization

High expression (687):
TTLL10, STARD5, POU3F4, CDK4, CCND2, COL6A1, TMTC4, BUB1B, ALCAM, RNASEL, TPX2, SCMH1, FIG4, GABRG3, GTF3C1, PENK, OR11A1, GPR6, GRM3, KAZN, SERPINA9, RGS2, RARB, SPATA13, TMEM131L,
TOMM70, PCNA, TRMT61A, LMNB1, CIMAP2, EZH2, CCDC187, PHKA1, CLVS1, KCNA4, PTPN5, CHMP1B, TBC1D8, STK26, RPS6KA4, RNPEP, CRYBG3, SOX8, CHUK, IVNS1ABP, AKAP1, PRKAR2B, NETO1, KPNA2, TMTC2,
KDM3A, H2AC4, GNAL, BBS10, CLIP4, SPOCK3, MCM7, PPP1R1B, MSL3, GPRIN3, CEP63, FOXM1, KCNQ5, DGKB, LOC646862, GAL3ST2, OR4N5, CCNA2, THBS4, NT5DC1, CPNE5, NRG2, RRM2, SH2D5, PDYN,
ARX, BMP2K, SERPINE2, E2F5, CA11, GPC2, ANXA9, KLHL7, CXADR, KCNJ2, TACR1, ATP5MF-PTCD1, GPANK1, DRD2, ZSWIM6, TENT2, ARHGAP10, SRSF7, ADORA2A, FLRT3, POLD1, RNF103, UNC79, ALG10, GRM7,
OR5A1, METTL9, MOB1A, TRAIP, GNG7, MAN2B1, ST8SIA3, REM2, GUCY1B1, SEMA4B, NASP, RBM28, CALN1, INTS14, SMARCA1, PPIG, NCAPG2, CARHSP1, C8orf58, DCX, GUCY1A1, OSBPL8, PDE7B, RAB40B, MARK2,
POLR3B, CHST15, PDGFC, CENPE, SRM, SLC41A1, ADCY5, WDR17, TRERF1, ARL4D, RGS9, ABLIM2, FOXRED2, RASD2, CEMIP2, INPPL1, CXCR4, FBXO22, MCM3AP, SMPD3, KIF20A, WDCP, INCA1, SMAD4, CLCF1,
ADAM12, PUM1, CDCA2, MAK, SOX11, MCCC2, CACNA2D3, DRD1, MB, ZFYVE21, PPTC7, CEP192, TRIP6, LZTS3, BCL11B, CACNA1E, PDE6B, SPTBN4, LCA5, DZIP1L, CEP89, TOP2A, RBPJL, FAR1, H2AC25,
PLEKHA5, PPP1R2, TAS2R10, NPAS2, TMEM40, SOX4, RGS20, ALDH1B1, SLC22A1, RFC2, PDE10A, SLC30A5, CKAP2, IRF4, DCHS1, CCDC169-SOHLH2, CA12, STRN, TMOD1, CNTNAP2, TXNDC16, SERTAD4, MCM2, GPBP1L1, PHACTR1,
FOXO1, CDHR3, C5AR2, ELAPOR1, IMP4, RPS6KA5, MKI67, GCNT2, KCNIP2, SYNDIG1L, PRC1, SNCA, PRIM1, GPR88, GPRASP3, DLX2, DGUOK, MSRB3, MCHR1, TSC2, MED11, ACTN1, CRISP2, USP12, ANKRD45,
PPP2R2A, NR2E1, RAP2B, PARD3, DCAF13, LPL, LILRB4, CLEC5A, SPATA2L, HMBS, RIC8B, CHRM4, ZC3H12D, TPST1, TEDC1, TESC, FHIP2B, CTSG, ART1, ZBTB20, H2AZ2, NR2C1, ATAD2, SH3RF2, GPR19,
AGER, PCDHGA10, ARHGEF7, GLT6D1, ZFP64, TRANK1, DGAT2, KCNA5, PHC1, LENG9, DRD3, LRP4, NUP93, HNRNPC, ZNF385B, ISLR2, CRYBB3, CYRIA, JAKMIP2, FIGLA, RAD18, ZNF839, EFHC2, RNF133, PCDHGA9,
GSG1L, EIF4A1, MAP6D1, TAC1, TEX46, MAN1A1, TCERG1L, C11orf96, ADISSP, NGEF, TCP1, EGFR, STYXL2, ARHGEF39, CRYZL1, RPS19BP1, PPP1R3B, MAPK1, RINL, PPP1R7, HFM1, PPP1R9A, PRKCH, SLC12A9, SPEG,
OC90, CBR3, TTC8, MYT1L, LSM10, IFT74, ZNF799, SNUPN, TMED1, SHKBP1, DACT1, FPGS, CSNK1G1, ANKAR, HMGN1, ABCC12, WDR4, IL1RAPL2, IPPK, GPR156, TSTD2, TCF3, EED, SAMD12, SPDEF,
TIAM2, CDK17, NFATC3, C3orf70, PTGS1, GNB4, ZNRF1, MEIS2, KCNK2, SPATA16, PPP3CA, ZNF606, H2BC17, SLC4A3, MED16, SLA, UPB1, CNTN5, OR13C8, CHMP3, RUBCN, LINGO3, FAM114A2, SPRY2, WNT2,
TRIM59, TNIP3, SLC43A3, GADL1, FAM110B, CXCL12, ELMOD1, OR10A2, OXTR, JAK2, ADSS2, KRT15, SYT5, SP8, SLC39A2, KIF17, DCLRE1C, ZBTB39, SF3B1, JCAD, HNRNPH3, ENTPD1, NSD2, CMC1, RASGRP2,
MMP7, CENPB, MN1, DAPP1, CHRNA2, YPEL2, TMEM88, SLC26A3, TDRP, MEF2D, GADD45G, HIRIP3, PTPN21, DOCK4, ABCD1, ASIC4, RMDN1, ITGA5, PSIP1, SPTBN1, CD4, ATP2B1, SLC35D3, EPHX2, HNRNPH1,
NPHP1, HEXB, PCDHA9, NEDD9, ZNF595, DOCK2, MYNN, PDPK1, ACTL6A, KHDRBS1, PTGES, CTC1, TRIM6, PIGB, TTYH1, SNX25, ZNF711, RRAGD, TMOD3, ZNF287, OPRK1, SEPHS1, CEBPD, FKBP1A, ERLIN1,
TROAP, FAM171A1, TOX4, HPCA, GABRR1, OR8I2, CAP1, CCDC12, ZNF280C, ITGB1BP1, TRHR, SBF2, TNFRSF14, SPN, MFGE8, ACTR5, TMEM238, SPRED3, RIPOR2, CYB5A, HNRNPAB, CDC42EP3, LRR1, GPR83, DRAXIN,
STRA6, SH2D4A, KCNK6, ARPC1A, TRIM40, MDGA2, CHTF8, SGCZ, BCR, INF2, CIRSR, SIM2, MBIP, SLK, LRP5, ZC3H11A, ZFP90, CHST4, GLCE, CAPS2, TWF1, OR1Q1, SCN4B, ACBD4, ARPP21,
TNFRSF19, LETM2, CCL5, P4HA1, GPATCH11, CAMK2B, CYB561D1, SRD5A2, SACK1B, DPM1, ROBO1, DOCK10, CPSF4L, SUN2, CDKL3, HYAL2, PCDHA4, U2SURP, NUP205, GMPR, ABT1, LOC101929469, ARGLU1, SLMAP, SH3GL3,
S100PBP, NTPCR, PIWIL2, RHOT2, CFAP90, DCLK2, CCDC6, PPP1R26, PPIC, CXXC1, PITPNM2, PLIN1, CIMAP1C, PTTG1IP, ALOX15, HRH3, COQ10B, NUP160, STRIP2, PLK2, CDK18, TMPO, GPR20, CPSF3, NIN,
BTRC, SEMA5B, MBNL2, OCEL1, RAB3IP, GRID1, DPY19L3, PPP1CB, PROM1, PCDHA5, RAD17, OR4C45, CDK13, UHRF1, DHX32, WFDC9, TOMM20, TTC23L, ERICH1, LRP6, CD1D, LHFPL4, SRRT, NXPH2, GPR155,
SHISA9, GNGT1, SHB, SNTG2, DLGAP2, TENM4, FOSB, FCHO1, UPF1, RUNX1T1, SNW1, PCDHGA11, SOWAHA, FZD5, KIF4A, DLX6, KLHL2, C11orf52, GTF2H3, ZSWIM4, DGKH, CNTNAP3, UBALD1, EFCC1, RBM15,
SREK1, AFG1L, CHKA, MYH13, NR0B1, GSTM3, KCNT1, CDH8, PLAUR, ADAMTS18, ARHGEF9, LOXL4, PCCA, CHMP2A, RXFP2, SMARCAD1, ST6GAL2, CRYM, INTS10, PLPPR5, IST1, GP1BB, BSND, CHST10, ARHGAP23,
PLCL2, WFS1, RNF38, ZBTB43, MELK, HEATR3, GALNT13, NSG2, PMS2, USF2, MED13, HNRNPL, MMP14, ASH1L, PTPRN, SNX18, HAT1, LACTB, KDM5B, KAT6A, SFXN1, UBP1, UTRN, EBNA1BP2, MSX2,
CELF2, TAFA3, IFFO2, ERC2, RCVRN, LAMC1, HOXC8, ISYNA1, SMC4, HTR1B, PDE4B, PCMTD2, PPP1CA, CHMP6, CD79B, SLPI, DDX5, CHN1, QRICH1, SMC2, MACROD2, IFT140, SAA2-SAA4, PTP4A2, KPNA7,
ADGRB3, OR8H1, DCUN1D3, BST1, AEBP2, CRELD1, B3GNT2, RSF1, GPBAR1, ZMYND11, RFTN1, DTWD2, RASGEF1B, SLC25A16, FOSL2, PCGF3, USP28, ACAD10, CDIN1, ZNF560, METTL2A, FOXG1, GAN, CEBPA, FTMT,
PLS1, TOP2B, RRAGA, IRF8, FNDC11, SLC24A4, CRABP1, ZNRF2, MAP2K1, CA13, MARCHF10, MDH1B

Low expression (504):
LSMEM1, SLURP1, OOSP2, SLC60A2, ACSS3, CSAD, FCER1A, ZNF175, LYRM1, SRPRA, HFE, UGT2B7, MANBA, SOAT2, INTS8, PRR5, MPL, MINPP1, CASP8, NUDT5, EFHD2, NME8, ODF2, MBLAC2, MAPKAPK2,
ATP13A2, NLRP2, VAMP1, KCNE2, ADCYAP1, VPS26C, COMMD5, C1R, UGT2B28, SACK1H, BLM, CBR1, RHBDF2, SLC43A1, IQCK, BMP5, PDZK1, CFAP276, OVCH2, FUNDC1, RNF130, SLC35G1, MYL2, LIM2, SERPING1,
HMCN1, NDST2, MPI, GZMK, EDA2R, ZIC3, CNDP1, EML4, TNFSF13B, DCAF4, FSCN3, BMP15, HDAC1, PIP4P1, BEND6, SYP, FRMPD1, ARTN, YARS1, TRAF2, NDRG3, SYT13, PLAC1, NLRP5, SLC38A12,
SH2B2, SLC6A14, RAB43, HLCS, NSDHL, FGB, TMEM97, STXBP1, GALE, GNAZ, PNPLA2, TMED6, ATL3, EPHB4, NSUN4, LASP1, BNIP3, CEP70, ARL5A, CD34, SEC11C, OIP5, ZNHIT6, G6PC1, NCOA4,
FOXO4, TTLL7, AARD, CAVIN2, RUSC2, ERCC6L, IFI16, G6PC2, HECW1, MLXIPL, SLC25A20, NAA20, PAK1, HEMK1, INA, SLC25A36, MAST1, CITED1, DNAJA1, CHCHD5, TAS2R40, SRP54, KRT27, MBOAT1, ADGRV1,
ABCB4, EDEM2, MEIOC, SDSL, MAP7D3, PNPLA3, SPIC, PLAAT3, RBBP4, ZNF473, CLK3, HECTD2, MEDAG, TRIM31, CADPS, NPBWR1, CCR8, BCL7B, TERB2, GRSF1, COL5A3, ASCC3, PDIA3, TCAF2, ENSA,
MEOX1, RORA, CCKAR, APLNR, STARD8, GGACT, DNAJC1, GSC2, LRRC61, NFKBIB, LOC102723903, MRPL47, AMPH, FNDC4, TSEN15, CARD9, KLC2, MRPS34, SPARCL1, DUS1L, LIG3, LIFR, ZCCHC2, HNRNPA2B1, KLHDC2,
SNRNP25, SLAMF9, GON4L, NIF3L1, FLT3, TMEM184C, SLAMF6, SLC41A3, USP36, MAPK13, PLCXD2, SPTA1, FBLN1, CCDC136, STOML3, OTOG, FTH1, GDAP1L1, LSR, ABHD5, NAPEPLD, CLYBL, TSTD1, RXRB, CFAP206,
BCDIN3D, KANK2, YIF1A, DCTPP1, PTGIS, RAB10, PCBD1, MET, FBXL15, ZFAND4, RALGAPA1, CD36, DMRTB1, GDPGP1, RAB17, STMN2, SCFD2, STAP2, NAT2, PPARG, MARVELD3, CCL19, RNF115, TOMM40L, LPAR3,
DQX1, MIF, ARAP1, TXN, HTRA2, MRPL35, PROCR, FLNB, PHYH, SLC5A1, RASEF, SCGB1A1, EMB, MATN3, TERB1, TMEM25, CAMK2G, MTF1, ARL8A, MOB2, GAS6, SCEL, SPMAP2L, AWAT2, PI4K2B,
LARP1, EIF2S3, CCDC8, CNOT4, NAXE, TTN, CFAP52, COX6B1, G6PC3, RSRC1, PNPLA7, MRPS2, CDK5, SIGLEC9, AARS1, TMEM145, MAST2, PGAP6, ALG1, GIMAP6, PAPPA2, CIAO1, HES2, TRIML1, CARMIL2,
LYNX1, ACKR4, SCUBE2, EIF4G3, PALM2AKAP2, CCDC68, CRYGS, GPR108, UBA3, PUS10, RNF185, KRT32, FBN2, GJB6, DISP2, DOCK9, ZSWIM8, DFFA, UCHL5, NFKBIE, SLC4A2, ERBB2, LRRCC1, SPAM1, AP1G2,
SLC23A2, IRF9, LRRC8B, TBC1D1, BATF3, PPP2R5E, NAT9, LNPEP, USP8, H2AJ, APBA1, MARCHF3, PTDSS1, CCDC92, FAM76B, CLINT1, SNF8, MRPL17, GPC6, RAB38, MARCHF2, DPH6, RPH3A, FAAH, ZCWPW1,
SLC27A3, FH, MMAA, LCAT, EHD3, VDAC3, C2orf76, PKD2L1, SLC27A2, IL9R, ACADVL, CANT1, PABPC4L, WRAP53, GSTM4, SLC9A3, ANKRD2, IER3IP1, COA4, TAS2R42, PRDM9, OTC, CD83, LEPROTL1, TTBK1,
TRAPPC3, ZBTB4, CCDC182, UBE2E1, PRMT7, GDF9, IKBKB, ARID5B, PLCB3, CSNK1G3, SNAP91, NPR1, ALS2, TIMM10B, ZNF665, AOAH, SNPH, SLC5A9, LRRN4CL, FMN1, RNASE6, FBN1, SHOX2, PMM1, FDXR,
ADH1C, BRAT1, SUPT3H, TXLNG, COX4I1, PANX3, ZNF764, TCP11L1, EDEM3, MASTL, PLG, MAGEE2, KLHL42, YIF1B, ACAP1, FAU, CPTP, MGAT2, CSNK2B, ARHGAP30, FAIM2, ZDHHC5, PCDHA2, BORCS5, TMEM229A,
NOP53, NKPD1, HOXB2, AGAP3, GIMAP1-GIMAP5, STRIP1, TSC22D4, PDHA1, ZFP37, NEMP1, KERA, CISD3, GPRIN2, INPP5E, NAP1L3, PKLR, CCDC191, PSMD4, BSG, CTLA4, PPM1L, VARS2, PGAP4, ADSS1, MIGA1,
PDGFA, SUOX, FOXI1, ANGEL1, EMILIN2, FGF19, GRAP2, PSMB3, OAZ3, SINHCAF, POGLUT1, ARL11, ACSM4, PDHX, WASHC4, MRPL32, LAX1, TRIM3, DOK4, MROH1, DENND1C, NUAK2, MRPS35, HLX, DDX56,
TPD52L2, HERPUD1, ANKRD13D, NAGPA, PTPRCAP, TMEM150C, C1QTNF9B, TMEM208, TMIGD1, SLC4A8, STOML2, SERPINA3, EARS2, TAF13, CYP2S1, ABHD3, LRG1, SLCO4A1, DCST1, FGF5, GLRX3, RBM47, GLDN, PHAF1, FREM2,
LMAN2, AP3M1, PIR, CYTH4, PAQR7, FIMP1, KRT222, FRG1, COG5, BIRC7, IL6R, LAPTM4A, ANKRD16, MSANTD1, RAB1A, PNPLA6, SLC27A4, ATP9B, MYB, RUFY1, CASKIN1, OXLD1, LIMK2, PFDN2, FAT1,
CFAP74, IZUMO3, LRIG2, POLL
